Organism: Homo sapiens
Source: Rat Genome Database disease ontology annotations
Evidence codes: EXP inferred from experiment; IAGP association of genotype and phenotype; IDA direct assay; IEP expression pattern; ISO sequence orthology; ISS sequence or structural similarity

Genes annotated directly (56):
- ABCA4 (ATP binding cassette subfamily A member 4): IAGP from ClinVar PMID:11017087
- ACHE (acetylcholinesterase (Yt blood group)): IEP PMID:21991983
- AEBP2 (AE binding protein 2): ISS from MouseDO
- AFAP1-AS1 (AFAP1 antisense RNA 1): EXP from CTD PMID:28924375
- BMI1 (BMI1 proto-oncogene, polycomb ring finger): EXP from CTD PMID:29429387
- CAVIN2 (caveolae associated protein 2): EXP from CTD PMID:25792468
- CD14 (CD14 molecule): ISO PMID:15117676
- CREBBP (CREB binding lysine acetyltransferase): IAGP from ClinVar PMID:25741868
- ECE1 (endothelin converting enzyme 1): EXP from CTD PMID:9915973; IAGP from ClinVar
- EDN3 (endothelin 3): EXP from CTD PMID:8630502; IAGP from ClinVar; IAGP from ClinVar PMID:14633923; 6 more | susceptibility, IAGP from OMIM
- EDNRB (endothelin receptor type B): EXP from CTD PMID:8896568; IAGP from ClinVar; IAGP from OMIM; 8 more | treatment, ISO PMID:9739043
- EP300 (EP300 lysine acetyltransferase): IAGP from ClinVar PMID:25741868
- ERBB2 (erb-b2 receptor tyrosine kinase 2): ISO PMID:12526770; ISS from MouseDO
- GDNF (glial cell derived neurotrophic factor): EXP from CTD PMID:8896568; IAGP from ClinVar; IAGP from ClinVar PMID:10917288; 3 more | susceptibility, IAGP from OMIM
- GFRA1 (GDNF family receptor alpha 1): IAGP from ClinVar; ISO PMID:17507417; ISS from MouseDO
- GLI3 (GLI family zinc finger 3): IAGP from ClinVar PMID:25741868
- GSTM1 (glutathione S-transferase mu 1): susceptibility, IAGP PMID:20661602
- GSTT1 (glutathione S-transferase theta 1): susceptibility, IAGP PMID:20661602
- HDAC8 (histone deacetylase 8): IEP PMID:16771768
- IHH (Indian hedgehog signaling molecule): IAGP from ClinVar PMID:25741868; ISS from MouseDO
- IKBKB (inhibitor of nuclear factor kappa B kinase subunit beta): IAGP from ClinVar PMID:28492532
- ITGB1 (integrin subunit beta 1): ISS from MouseDO
- KIF1A (kinesin family member 1A): IAGP from ClinVar PMID:25741868
- KIT (KIT proto-oncogene, receptor tyrosine kinase): IEP PMID:8831584; IEP PMID:9247236
- L1CAM (L1 cell adhesion molecule): IAGP from ClinVar PMID:28492532; ISO PMID:21395909
- LCT-AS1 (LCT antisense RNA 1): EXP from CTD PMID:29429387
- MIR128-1 (microRNA 128-1): EXP from CTD PMID:29429387
- MIR195 (microRNA 195): EXP from CTD PMID:25007945
- MIR206 (microRNA 206): EXP from CTD PMID:25792468
- MIR218-1 (microRNA 218-1): EXP from CTD PMID:25786906
- MPO (myeloperoxidase): IAGP from ClinVar PMID:15108282
- MYBPC3 (myosin binding protein C3): IAGP from ClinVar PMID:25741868
- NGFR (nerve growth factor receptor): IEP PMID:7807351
- NRG1 (neuregulin 1): EXP from CTD PMID:22974608
- NRP2 (neuropilin 2): IAGP from ClinVar PMID:25741868
- NRTN (neurturin): IAGP PMID:9700200
- NTRK1 (neurotrophic receptor tyrosine kinase 1): IAGP from ClinVar PMID:25741868; IEP PMID:8943115
- OCRL (OCRL inositol polyphosphate-5-phosphatase): IAGP from ClinVar PMID:19390221
- OGT (O-linked N-acetylglucosamine (GlcNAc) transferase): IAGP from ClinVar PMID:25741868
- PACS1 (phosphofurin acidic cluster sorting protein 1): IAGP from ClinVar PMID:28492532
- PIGO (phosphatidylinositol glycan anchor biosynthesis class O): IAGP from ClinVar PMID:25741868
- PTPN4 (protein tyrosine phosphatase non-receptor type 4): IAGP from ClinVar PMID:25741868
- RET (ret proto-oncogene): EXP from CTD PMID:8114938; IAGP from ClinVar; IAGP from OMIM; 41 more
- SEMA3D (semaphorin 3D): IAGP from ClinVar PMID:25741868
- SERPINF1 (serpin family F member 1): IAGP from ClinVar PMID:25741868
- SHH (sonic hedgehog signaling molecule): IAGP PMID:20972907
- SLC2A1 (solute carrier family 2 member 1): IEP PMID:10975929
- SLC6A8 (solute carrier family 6 member 8): IAGP from ClinVar PMID:25741868
- SMC3 (structural maintenance of chromosomes 3): IAGP from ClinVar PMID:25741868
- SOX10 (SRY-box transcription factor 10): ISO PMID:9560246
- STX1A (syntaxin 1A): IDA PMID:11345516
- TGFB2 (transforming growth factor beta 2): IAGP from ClinVar PMID:25741868
- UTP25 (UTP25 small subunit processome component): EXP from CTD PMID:25007945
- VDR (vitamin D receptor): IAGP from ClinVar PMID:25741868
- WNT8B (Wnt family member 8B): IAGP PMID:20972907
- ZEB2 (zinc finger E-box binding homeobox 2): IAGP from ClinVar; IAGP PMID:11279515

Genes annotated directly: IAGP from ClinVar (35):
- AHNAK (AHNAK nucleoprotein)
- CHD5 (chromodomain helicase DNA binding protein 5)
- CLUH (CLUH binding protein of NUMT mRNA)
- CNTN5 (contactin 5)
- CSMD3 (CUB and Sushi multiple domains 3)
- DENND3 (DENN domain containing 3)
- DPPA5 (developmental pluripotency associated 5)
- DSCAM (DS cell adhesion molecule)
- F5 (coagulation factor V)
- FAT3 (FAT atypical cadherin 3)
- FMN2 (formin 2)
- MAN2A2 (mannosidase alpha class 2A member 2)
- MED15 (mediator complex subunit 15)
- MGAM2 (maltase-glucoamylase 2 (putative))
- NAV2 (neuron navigator 2)
- NCLN (nicalin)
- NOTCH4 (notch receptor 4)
- NRG3 (neuregulin 3)
- NTF3 (neurotrophin 3)
- NUP98 (nucleoporin 98 and 96 precursor)
- OAS3 (2'-5'-oligoadenylate synthetase 3)
- PGRMC2 (progesterone receptor membrane component 2)
- PHAX (phosphorylated adaptor for RNA export)
- PHOX2B (paired like homeobox 2B)
- PHRF1 (PHD and ring finger domains 1)
- POR (cytochrome p450 oxidoreductase)
- PROKR1 (prokineticin receptor 1)
- SLC22A1 (solute carrier family 22 member 1)
- SNF8 (SNF8 subunit of ESCRT-II)
- SORBS1 (sorbin and SH3 domain containing 1)
- TBATA (thymus, brain and testes associated)
- TMEM165 (transmembrane protein 165)
- YWHAE (tyrosine 3-monooxygenase/tryptophan 5-monooxygenase activation protein epsilon)
- ZHX2 (zinc fingers and homeoboxes 2)
- ZNF592 (zinc finger protein 592)

Further genes annotated to more specific terms (6):
- NEK9 (NIMA related kinase 9)
- MPZ (myelin protein zero)
- SKI (SKI proto-oncogene)
- RMRP (RNA component of mitochondrial RNA processing endoribonuclease)
- LOC130003959
- KIFBP (kinesin family binding protein)

Disease: Hirschsprung's disease
A megacolon that is characterized by a blockage of the large intestine due to improper muscle movement in the bowel.
Identifier: DOID:10487
Synonyms: aganglionic megacolon; colonic aganglionosis; congenital intestinal aganglionosis; congenital megacolon; Hirschsprung disease; Hirschsprungs disease
Parent terms: is a megacolon; is a Digestive System Abnormalities
Child terms with annotated genes: Goldberg-Shprintzen syndrome (4); Mowat-Wilson syndrome (1); PCWH syndrome (2); cartilage-hair hypoplasia (1); Hirschsprung Disease Ganglioneuroblastoma (1); Hirschsprung Disease, Cardiac Defects, and Autonomic Dysfunction (1); Total Intestinal Aganglionosis (1); Waardenburg Syndrome Type 4 (3)
